Sec61 translocon complex
Schizosaccharomyces pombe, Gene Ontology annotations

A translocon complex that contains a core heterotrimer of conserved alpha, beta and gamma subunits, and may contain additional proteins (translocon-associated proteins or TRAPs); in budding yeast the core proteins are Sec61p, Sbh1p, and Sss1p. The Sec61 translocon complex functions in cotranslational and posttranslational translocation events.

Identifier: GO:0005784
Parent terms: is a translocon complex
Aspect: cellular component
Evidence codes: IBA biological aspect of ancestor; IEA electronic annotation; ISO sequence orthology; ISS sequence or structural similarity

Genes annotated directly (4):
- sss1 (translocon gamma subunit Sss1): part of, ISO
- sec6102 (translocon subunit Sec61-like protein): part of, ISS
- sbh1 (translocon beta subunit Sbh1): part of, IEA; IBA
- sec61 (translocon alpha subunit Sec61): part of, ISO; IBA
